# SLC33A1

Organism: Homo sapiens
Source: miEAA, NPInter mature

microRNAs (19):
- hsa-miR-519b-3p
- hsa-miR-523-3p
- hsa-miR-520c-3p
- hsa-miR-345-5p
- hsa-miR-519a-3p
- hsa-miR-3168
- hsa-miR-519c-3p
- hsa-miR-518d-3p
- hsa-miR-522-3p
- hsa-miR-526a-5p
- hsa-miR-518f-3p
- hsa-miR-552-3p
- hsa-miR-517-5p
- hsa-miR-518e-3p
- hsa-miR-1915-3p
- hsa-miR-489-3p
- hsa-miR-1290
- hsa-miR-502-3p
- hsa-miR-125a-3p
